# PMC10987721__F2

Organism: Homo sapiens
Source: Harmonizome dataset PFOCR Pathway Figure Associations 2024
Set type: pathway
Association: protein-pathway associations extracted from figures in published literature
Measurement: association by literature curation

Akkermansia muciniphila: a potential candidate for ameliorating metabolic diseases (Pathway Figure Optical Character Recognition, )

Genes (7):
- FFAR2 (free fatty acid receptor 2)
- TLR4 (toll like receptor 4)
- TG (thyroglobulin)
- TLR2 (toll like receptor 2)
- ICAM2 (intercellular adhesion molecule 2)
- FFAR3 (free fatty acid receptor 3)
- FMO3 (flavin containing dimethylaniline monoxygenase 3)

Study: PMC10987721
Link: https://pfocr.wikipathways.org/figures/PMC10987721__F2.html
